Organism: Homo sapiens
Source: Harmonizome dataset GeneRIF Biological Term Annotations
Set type: biological term
Association: gene-biological term associations from literature-supported statements describing functions of genes
Measurement: association by literature curation

Genes (9):
PSMD4, EPS15, TP53, PRKN, RBCK1, RAD23A, MDM2, RAD23B, ADRM1

Set: s5a
